# cellular hyperosmotic response

Organism: Homo sapiens
Source: Harmonizome dataset GO Biological Process Annotations 2023
Set type: biological process
Association: gene-biological process associations from curated gene annotations
Measurement: association by literature curation

Any process that results in a change in state or activity of a cell (in terms of movement, secretion, enzyme production, gene expression, etc.) as a result of detection of, or exposure to, a hyperosmotic environment, i.e. an environment with a higher concentration of solutes than the organism or cell. (Gene Ontology, GO_0071474)

Genes (7):
- AKR1B1 (aldo-keto reductase family 1 member B)
- AQP1 (aquaporin 1 (Colton blood group))
- ARHGEF2 (Rho/Rac guanine nucleotide exchange factor 2)
- EPO (erythropoietin)
- NFAT5 (nuclear factor of activated T cells 5)
- RCSD1 (RCSD domain containing 1)
- YBX3 (Y-box binding protein 3)

Link: http://amigo.geneontology.org/amigo/term/GO_0071474
